Atf7ip
Mus musculus, miEAA, TransmiR Transcription factors precursor

microRNAs (2):
mmu-mir-324, mmu-mir-8115
